positive regulation of collagen fibril organization
Danio rerio, Gene Ontology annotations

Any process that activates or increases the frequency, rate or extent of collagen fibril organization.

Identifier: GO:1904028
Synonyms: positive regulation of collagen fibril organisation; positive regulation of fibrillar collagen organization; up regulation of collagen fibril organisation; up regulation of collagen fibril organization; up regulation of fibrillar collagen organization; up-regulation of collagen fibril organisation
Parent terms: is a positive regulation of extracellular matrix organization; is a regulation of collagen fibril organization
Regulates: positively regulates collagen fibril organization
Aspect: biological process
Evidence codes: ISS sequence or structural similarity

Genes annotated directly (1):
- colgalt1b (collagen beta(1-O)galactosyltransferase 1b): involved in, ISS
